Organism: Mus musculus
Source: Enrichr library Allen Brain Atlas
Set type: genes expressed above or below the brain average in a brain structure
Resource: http://www.brain-map.org/

Up-regulated or higher (301):
Aarsd1, Abca7, Abcc12, Abhd11, Accs, Acoxl, Acrbp, Adam9, Adamts2, Adat2, Adgrg7, Adh7, Adi1, Agap1, Akr1b10, Ankrd49, Ankrd61, APOBEC3B, Aqr, Arg1, Arhgap22, Arhgap4, Arrdc5, Art5, Aspn,
Atg10, Atp6v0a1, Bax, Bcs1l, Bet1, Bpifb6, C10ORF10, C11ORF84, C15ORF39, C6ORF106, C6ORF211, Cabp2, Casp14, Casp2, Ccl22, Ccrl2, Ccs, Cd200r1, Cd209b, Cd302, Cd74, Cdc42ep1, Cdcp2, Cdh23, Cdh7,
Cela1, Cisd2, Cln6, Cmtm3, Cnga2, Cnn1, Col12a1, Col14a1, Col27a1, Cplx4, Crppa, Crtac1, Scp2, Cyp1b1, Cyp2e1, CYP4F22, Dbt, Ddi2, Det1, Dll1, Dnajc24, Dtymk, Dusp19, Edn3, Efhd1,
Egfl8, Eif4e2, Elmo1, Elof1, Emilin2, Emp3, Enox2, Esrrg, Etaa1, Fam162a, Fam199x, Fam89b, Fam98c, Fank1, Fars2, Fez2, Fgf2, Fgf21, Fgfr1, Fkbp11, Flt4, Fmo5, Fstl1, G3bp1, Gcgr,
Get3, Gfi1b, Glis1, Glp1r, Gmppa, Gnat1, Gpat2, Gpn3, Gpr143, Grin2d, Grm8, Gsdmd, Gsdme, Gtf3c5, Gtpbp10, Haus4, Haus8, Hif3a, Hoxb13, Hoxc10, Hs3st1, Htr3b, Htr6, Idh2, Idnk,
Il20ra, Il2ra, Ina, Ints9, Irx2, Isg15, Itgb5, Itpripl1, Kash5, Kat2b, KIAA1614, Klf11, Klhl24, Krt14, Lair1, Lama1, Lars2, Ldlrap1, Letmd1, Lims1, Liph, Llph, Lmbr1l, Lmo1, Loxl2,
Lrfn3, Lrrc10, Mab21l3, Mapkap1, Marchf1, Matn1, Mep1a, Mettl14, Mfsd6l, Mip, Mpv17l2, Mrps5, Myl9, N4bp2l1, Nab1, Nat1, Nek5, Nek8, Nfx1, Nipsnap3a, Nkain1, Nlrp5, Nos2, Notch3, Nrg4,
Nxnl2, Oma1, Or51i1, Osbpl6, Ovch2, P2ry10, Pafah2, Papln, Papss1, Parvg, Pcnp, Pelo, Pex14, Ggt1, Pglyrp2, Phf23, Pik3r3, Pin1, Pirb, Plin4, Plpp4, Pms1, Pnpla2, Polr2c, Pou2af1,
Ppih, Pram1, Prdm6, Prickle3, Prr5, Prrt4, Ptdss2, Ptges3l, Rassf2, Rbbp8, Rbm17, Retsat, Rfc3, Rhog, Rida, Rnase4, Rnaseh2a, Zfp36, Rorc, Rps13, Rrp12, Rtn2, Samd3, Sbno2, Sdr39u1,
Serping1, Serpini2, Sft2d2, Shroom1, Siah3, Slamf7, Slc17a2, Slc26a11, Slc28a2, Slc33a1, Slc4a9, Smad2, Sms, Smurf1, Snx8, Spag1, Spef1, Spint4, Sstr1, St6galnac4, Stc1, Steap3, Stk11ip, Sycp3, Syt15,
Sytl4, Tanc1, Tars1, Tas1r1, TAS2R1, Tasp1, Tcirg1, Tfb1m, Tgds, Thop1, Tigd3, Tmcc2, Tmed4, Tmem125, Tmem161b, Tmem219, Tmem38b, Tmem53, Tmem80, Tmprss3, Tmub1, Tnfsf14, Tnk1, Topbp1, Trdn,
Trim39, Trmt6, Tsc2, Tsc22d4, Tsfm, Ube2q2, Ubqlnl, Ubr7, Ubxn8, Unc119, Ung, Upf3b, Vars1, Vps37c, Wdr46, Ythdf3, Zbtb24, Zfand2a, Zfp260, Zfp296, Zfp346, Zfp598, Zfp661, Zfp750, ZNF726,
Zyx

Down-regulated or lower (300):
Twist2, Dnttip1, Vwc2, Cdc6, Adcy5, Slc35f3, Galntl6, Palm3, Clk4, INS, Bmp2k, Grem2, S100pbp, Chchd4, Sntg1, Elk4, Cenpp, C11ORF96, Stag3, Bloc1s2, C11ORF74, Dpep2, Acyp1, Mro, Pramel13,
Mrtfa, Brcc3, Pcdhgb5, Fuca1, Arl13a, Exd1, Nkpd1, Pcdhgb6, Dctn4, Rnf214, Camk1, Nalf1, Zfp12, L3mbtl3, D130043K22Rik, Slitrk1, Il1rn, Esm1, Ctsf, Srp72, Adsl, Gigyf1, Fgf13, Fggy, Flrt3,
Fut9, Galnt14, REG1B, Ptpra, Usp46, Chml, Rnf215, Rprm, Flvcr1, Ahcyl1, Wnt16, Ccdc47, Tex9, Rims3, Samsn1, Kdm6b, Otof, Clmn, Amn1, Spag16, Uggt2, Dpy19l3, Il20, Fxyd7, Ly6g5b,
Ajap1, Or2b11, Tmx1, Cdh18, Prkca, Faf2, Syde2, Gnl3l, Osr2, STRA13, Nedd1, Il1rapl1, Adarb2, Sqor, Kremen2, Slc25a26, Gdpd1, Dydc2, Or2t6, Gtf2a1, Man1b1, Hps1, Get1, Gpr162, Ly6h,
Ska1, Sh3pxd2b, Nt5dc3, Zdhhc16, Khdrbs2, Ccdc138, Pgrmc2, Cdh13, C1QTNF9B, Neil1, Lrrc23, Abhd13, Vangl1, Ca11, Lhfpl3, Slc2a2, Cog7, Srek1, Garnl3, Sh2d7, Rab11b, Nol4, Rilpl2, Itgb1, Ubl3,
Qpctl, Spam1, Cct2, Nop10, Pcmtd2, Tas2r131, Spen, Marveld1, Gabrg3, Il7r, Dtx1, ZNF585A, Limd2, Sh2b1, Nrg3, Ppp1r11, Clp1, Itgae, Gyg1, Pcdh20, Zfp641, Fstl4, Cyld, Rnf41, Acmsd,
Plxdc2, Lmtk3, Adap2, Slc46a2, Rprd1a, Pnma3, Ier3ip1, Ndufs3, Rgs9bp, C12ORF57, Tcerg1, Serac1, Gdpd2, Ikzf2, Epha6, C8ORF76, Idh3a, Gipr, Trp73, ZNF7, Msrb3, Gpr35, Unc5d, Grb2, Astn1,
Nlgn1, Vps36, Efhc1, Rbbp7, Tmem91, LOC100132146, Rdh10, Rps8, Ctsh, Nfkbil1, Clstn2, Gemin6, Trp53i11, Lamc2, Galnt7, Mgat2, Hpcal4, Prkcq, Sema5a, Prdm14, Nus1, Pip4k2c, Dus4l, Ulbp1, Rnf7,
Pou5f2, Lypd1, Fxyd6, Agbl1, Snx31, Dip2a, Rab3d, Prss57, Zbtb6, Fgf14, Adam32, Selenon, Shox2, Zfp664, Mtch1, Shisa7, Rgn, Nwd1, Ncam2, Set, Dlk2, Smagp, Tmprss11e, Oprk1, Mpp7,
Cdk1, Sorcs1, Fam167a, Efcab6, Ntn3, Klf6, C6ORF118, Amt, Prpf40b, Ddah1, Aqp3, Ankrd34a, Ift88, Bpnt2, Hfm1, Hnrnpc, Ppp1r27, St13, Gpbp1, Hoxc9, Tmem202, Lcmt2, Gria1, Spg21, As3mt,
Klf15, Ss18, Epha2, Snx4, Or10j5, Rcn1, Tbc1d16, Npas2, Abcc4, Adamts20, Glmn, Cpne7, Tollip, Hyou1, Serbp1, Chst11, St8sia4, Nln, Sh3rf1, Mthfd2l, Ing5, Nek11, Fshr, Dennd4c, Usp29,
Trim14, Sncb, Dnm1, Pcdhga3, Arglu1, Dapk1, Prpsap1, Rab3c, Erbin, Zfp865, Psme1, Slc26a7, Sit1, P2ry1, Pcdhgc4, Slc1a2, Cdc16, Slc16a13, Fer1l5, Snx30, Park7, Gabbr1, Foxc1, Ppp3cc, Dlg2

Gene set: r4 part of lateral pontine nuclei
